Organism: Homo sapiens
Source: Harmonizome dataset NURSA Protein Complexes
Set type: protein complex
Association: protein-protein complex associations by identification of protein in complex recovered using IP-MS
Measurement: protein complex by immuno-precipitation followed by mass spectrometry

Genes (172):
PLOD3, GAR1, DDX3Y, H2BC10, GOT2, EXOSC2, PFKP, RAB33B, POLDIP3, KNSTRN, GTF3C3, RPS8, MDC1, BLM, TAF4, CEP170, NANS, FHL3, POLR1G, FLNA, PWP2, DDX6, H2AC7, POLR1A, BACC1,
TUBA4A, CAPRIN1, FHL2, HNRNPU, UBA52, ZFYVE16, INF2, NOP56, RARS1, CCT2, ELOC, EEF1A2, SPATA31H1, C4B, HCN1, MDN1, EDC3, DDB1, HNRNPK, HSPA5, TUBB, ZC3H7A, CCAR2, HNRNPD, KIF23,
CDC23, TXN, MKI67, ACTG1, SEPTIN9, CDC5L, POLR2H, RAD50, CSTF3, PRDX1, TARDBP, MAD1L1, CSTF1, DDX21, LMNA, NUCLEOLIN, TBL3, MTREX, HSPA1L, TUBB4B, HSPA1B, AHNAK, IFT80, RBM15, CSTF2,
HSP90B1, HSP90AB1, NAT10, NOP10, SNRPE, LRRC43, RAVER2, TOP2A, EIF2S1, TRIM47, ARFGAP2, POLR1B, LMNB2, TUBB2A, NMNAT1, MATR3, RIF1, PLOD1, TOP2B, FIP1L1, RAVER1, POLR1D, CUL2, RUVBL2, CPSF7,
NOLC1, KPNA2, DCP1A, ZC3HC1, LAS1L, POC5, LEMD3, GTF3C5, RACGAP1, MRE11, ENO1, SMARCD1, POLR1C, TFG, DSP, PAPOLG, TUBB6, RPL22, EIF4A2, SHTN1, NHP2, TPR, TOP1, WDR36, POLR1E,
SFPQ, RPL11, CSTF2T, EXOSC10, EXOSC6, ZFC3H1, PCBP1, PLEKHG4B, DHX15, PLOD2, RBM28, HNRNPM, EEF1A1, PCBP2, TCOF1, HSPA6, GPSM1, ELOA, SCYL2, DDX5, NUMA1, NPAT, TUBA1C, SMARCA5, EP400,
RFC1, NOP58, RFX5, PRPF19, METTL13, HSP90AA1, EDC4, OCSTAMP, TUBA3E, PARP1, VIM, DDX39A, ELOB, HSPA8, PABPC4, CPSF1, KPNA1, HSPA2, SRP14, GTF2I, ACTL6A, DDX17

Gene list: BL2762 (HNRNPU)
